# Heart Diseases

Organism: Homo sapiens
Source: DisGeNET, curated associations
Class: Disease or Syndrome

Associated genes (46):
- NPPB (natriuretic peptide B): score 0.56; CTD; 1 papers
- ATP2A2 (ATPase sarcoplasmic/endoplasmic reticulum Ca2+ transporting 2): score 0.51; CTD; 1 papers
- TIMP1 (TIMP metallopeptidase inhibitor 1): score 0.51; CTD; 1 papers
- CRP (C-reactive protein): score 0.38; CTD; 1 papers
- AGT (angiotensinogen): score 0.37; CTD; 1 papers
- ALB (albumin): score 0.35; CTD; 1 papers
- TNNI3 (troponin I3, cardiac type): score 0.35; CTD; 1 papers
- PON1 (paraoxonase 1): score 0.33; CTD; 1 papers
- SIRT1 (sirtuin 1): score 0.33; CTD; 1 papers
- HSPB6 (heat shock protein family B (small) member 6): score 0.32; CTD; 1 papers
- CYBA (cytochrome b-245 alpha chain): score 0.31; CTD; 1 papers
- EPO (erythropoietin): score 0.31; CTD; 1 papers
- GCG (glucagon): score 0.31; CTD; 1 papers
- SPP1 (secreted phosphoprotein 1): score 0.31; CTD; 1 papers
- VEGFA (vascular endothelial growth factor A): score 0.31; CTD; 1 papers
- PNPLA2 (patatin like domain 2, triacylglycerol lipase): score 0.31; CTD; 2 papers
- MIR21 (microRNA 21): score 0.31; CTD; 1 papers
- MIR34A (microRNA 34a): score 0.31; CTD; 1 papers
- ADRA2A (adrenoceptor alpha 2A): score 0.30; CTD; 1 papers
- APEX1 (apurinic/apyrimidinic endodeoxyribonuclease 1): score 0.30; CTD; 1 papers
- ATP5PF (ATP synthase peripheral stalk subunit F6): score 0.30; CTD; 1 papers
- B2M (beta-2-microglobulin): score 0.30; CTD; 1 papers
- ABCC2 (ATP binding cassette subfamily C member 2): score 0.30; CTD; 1 papers
- CSF3 (colony stimulating factor 3): score 0.30; CTD; 1 papers
- HADHB (hydroxyacyl-CoA dehydrogenase trifunctional multienzyme complex subunit beta): score 0.30; CTD; 1 papers
- HDAC1 (histone deacetylase 1): score 0.30; CTD; 1 papers
- ABCC1 (ATP binding cassette subfamily C member 1 (ABCC1 blood group)): score 0.30; CTD; 1 papers
- MT2A (metallothionein 2A): score 0.30; CTD; 1 papers
- NCF4 (neutrophil cytosolic factor 4): score 0.30; CTD; 1 papers
- OGG1 (8-oxoguanine DNA glycosylase): score 0.30; CTD; 1 papers
- PPP2CA (protein phosphatase 2 catalytic subunit alpha): score 0.30; CTD; 1 papers
- PSMA2 (proteasome 20S subunit alpha 2): score 0.30; CTD; 1 papers
- PTGIR (prostaglandin I2 receptor): score 0.30; CTD; 1 papers
- RAC2 (Rac family small GTPase 2): score 0.30; CTD; 1 papers
- RARG (retinoic acid receptor gamma): score 0.30; CTD; 1 papers
- SCO1 (synthesis of cytochrome C oxidase 1): score 0.30; CTD; 1 papers
- SFRP1 (secreted frizzled related protein 1): score 0.30; CTD; 1 papers
- SLC4A3 (solute carrier family 4 member 3): score 0.30; CTD; 1 papers
- TCF4 (transcription factor 4): score 0.30; CTD; 1 papers
- TH (tyrosine hydroxylase): score 0.30; CTD; 1 papers
- TNNT2 (troponin T2, cardiac type): score 0.30; CTD; 1 papers
- XDH (xanthine dehydrogenase): score 0.30; CTD; 1 papers
- HDAC3 (histone deacetylase 3): score 0.30; CTD; 1 papers
- BSN (bassoon presynaptic cytomatrix protein): score 0.30; CTD; 1 papers
- S1PR2 (sphingosine-1-phosphate receptor 2): score 0.30; CTD; 1 papers
- UNC45B (unc-45 myosin chaperone B): score 0.30; CTD; 1 papers

UMLS: C0018799
